# pal-1 (Homeobox protein pal-1) (part 4 of 4)

Organism: Caenorhabditis elegans
Source: TF2DNA, genes with a predicted binding site upstream

Predicted targets, continued:
str-244, str-247, str-248, str-25, str-250, str-253, str-254, str-257, str-260, str-262, str-264, str-265, str-267, str-27, str-3, str-37, str-38, str-39, str-4, str-40, str-41, str-44, str-45, str-47, str-52,
str-56, str-57, str-6, str-61, str-63, str-64, str-66, str-68, str-69, str-7, str-71, str-73, str-76, str-77, str-78, str-79, str-8, str-81, str-82, str-84, str-86, str-88, str-90, str-93, str-94,
str-99, strl-1, stt-3, subs-4, sucl-2, suco-1, suds-3, sue-1, suex-1, suex-2, suf-1, sulp-1, sulp-2, sulp-7, sulp-8, sumv-2, suox-1, sup-10, sup-17, sup-46, sup-9, sur-2, sur-5, sur-6, sur-7,
sut-1, sut-2, svct-1, svh-1, swan-2, swd-2.1, swd-2.2, swip-10, swm-1, swp-1, swsn-2.2, swsn-3, swsn-4, swsn-6, swsn-9, swt-1, swt-2, swt-3, swt-4, syd-2, syd-9, sydn-1, syf-3, syg-2, sygl-1,
sym-1, sym-3, sym-4, symk-1, syp-3, syp-4, syx-16, syx-17, syx-18, syx-3, syx-4, syx-5, syx-6, szy-2, szy-4, szy-5, T01B7.13, T01B7.5, T01C3.11, T01C3.2, T01C3.3, T01C4.8, T01C8.2, T01D1.4, T01D1.5,
T01D1.8, T01D3.3, T01D3.6, T01E8.1, T01G5.7, T01G6.1, T01G6.10, T01H3.2, T01H3.5, T02B11.6, T02B11.8, T02C1.1, T02D1.4, T02D1.8, T02E1.2, T02E1.8, T02E9.5, T02G5.11, T02G5.14, T02G5.15, T02G5.3, T02G5.4, T02G5.7, T02G6.11, T02G6.3,
T02G6.4, T02G6.5, T02H6.1, T02H6.10, T02H6.3, T02H6.4, T02H6.5, T02H6.6, T02H6.8, T03D3.5, T03D8.6, T03E6.9, T03F6.4, T03F6.6, T03F7.6, T03G11.10, T03G11.9, T03G6.1, T03G6.3, T04A11.2, T04A11.5, T04A6.1, T04A6.2, T04A6.3, T04A8.13,
T04A8.8, T04B2.8, T04B8.1, T04B8.5, T04C12.1, T04C12.7, T04C12.9, T04C9.1, T04D1.2, T04D3.8, T04F3.1, T04F3.3, T04F3.4, T04F3.5, T04F8.3, T04F8.7, T04F8.9, T04G9.4, T04G9.6, T04G9.7, T04H1.5, T05A1.5, T05A10.6, T05A12.3, T05A12.4,
T05A7.7, T05A8.2, T05A8.8, T05B4.12, T05B4.8, T05B9.2, T05C1.5, T05C12.1, T05C12.11, T05C12.15, T05C12.8, T05C3.6, T05D4.2, T05E12.3, T05E12.6, T05E12.9, T05F1.11, T05F1.13, T05F1.15, T05F1.2, T05F1.8, T05G5.1, T05G5.4, T05G5.5, T05H10.4,
T05H10.8, T05H4.11, T06A10.106, T06A10.2, T06C10.3, T06C12.11, T06C12.12, T06C12.9, T06D10.3, T06D8.2, T06D8.9, T06E4.5, T06E6.10, T06E6.15, T06F4.3, T06H11.2, T06H11.5, T07A5.1, T07A5.7, T07A9.14, T07C12.10, T07C4.3, T07D1.5, T07D3.2, T07D3.4,
T07D3.5, T07D4.2, T07D4.5, T07E3.2, T07E3.3, T07F8.1, T07F8.4, T07G12.8, T08A9.13, T08B1.1, T08B2.12, T08B2.4, T08D10.3, T08D10.5, T08D2.4, T08D2.5, T08E11.1, T08E11.8, T08G11.2, T08G11.3, T08G3.13, T08G3.6, T08G5.1, T08G5.7, T08G5.8,
T08H10.3, T09A12.1, T09A5.15, T09A5.5, T09B4.2, T09B4.3, T09B4.4, T09B4.7, T09B9.1, T09B9.3, T09D3.3, T09D3.9, T09E11.12, T09E11.3, T09E11.6, T09E8.4, T09F3.2, T09F3.4, T09F5.1, T09F5.10, T09F5.12, T10B10.8, T10B10.9, T10B11.4, T10B11.8,
T10B5.2, T10B5.7, T10B5.8, T10B9.14, T10C6.10, T10C6.15, T10C6.2, T10C6.6, T10D4.14, T10D4.15, T10D4.6, T10E9.1, T10E9.2, T10E9.8, T10F2.2, T10G3.2, T10G3.3, T10G3.4, T10H10.2, T10H4.13, T10H4.4, T10H9.8, T11B7.1, T11B7.2, T11F8.1,
T11F8.2, T11F8.5, T11F9.1, T11F9.10, T11F9.21, T11F9.22, T11F9.7, T11G6.2, T11G6.3, T11G6.7, T12A2.3, T12A7.10, T12A7.6, T12A7.7, T12B3.2, T12B3.3, T12B5.14, T12B5.15, T12F5.2, T12G3.4, T12G3.6, T13A10.1, T13B5.9, T13C2.2, T13C2.3,
T13C2.7, T13C5.10, T13C5.2, T13C5.7, T13C5.9, T13F2.2, T13F2.4, T13F2.6, T13F3.4, T13G4.1, T13G4.5, T13H5.1, T14B4.3, T14B4.5, T14G10.8, T14G12.6, T14G8.3, T15B7.1, T15B7.10, T15B7.15, T15H9.4, T15H9.5, T16A1.5, T16A9.5, T16G1.13,
T16G1.2, T16G1.3, T16G1.5, T16G1.6, T16G1.7, T16G12.1, T16G12.10, T16G12.7, T16G12.8, T16G12.9, T16H12.1, T16H12.3, T16H12.9, T17H7.7, T18D3.1, T18D3.5, T18D3.9, T19A6.4, T19B10.12, T19B10.5, T19C3.5, T19C3.6, T19C4.24, T19C9.8, T19D12.10,
T19D12.3, T19D12.4, T19D12.6, T19D12.9, T19D2.3, T19H12.2, T19H5.6, T19H5.7, T20B12.4, T20B12.5, T20B12.7, T20B6.2, T20D3.11, T20D3.6, T20D4.10, T20D4.11, T20D4.12, T20D4.20, T20D4.3, T20D4.8, T20D4.9, T20F5.4, T20F5.7, T20F5.8, T20F7.3,
T20G5.9, T20H9.6, T21B10.4, T21B4.15, T21C12.8, T21C9.11, T21C9.13, T21C9.6, T21D12.12, T21D9.2, T21E3.2, T21E8.4, T21E8.6, T21E8.7, T21G5.1, T21G5.2, T22A3.6, T22B11.3, T22B2.1, T22B2.2, T22B2.3, T22B2.5, T22B3.3, T22B7.3, T22B7.4,
T22B7.7, T22B7.8, T22C1.5, T22C1.6, T22C1.8, T22C1.9, T22C8.1, T22C8.3, T22C8.6, T22D1.17, T22D1.18, T22D1.2, T22D1.5, T22D1.6, T22D1.8, T22E5.7, T22F3.2, T22F3.7, T22F3.8, T22F7.1, T22F7.3, T22F7.5, T22G5.3, T22H2.4, T23B3.1,
T23B3.5, T23B3.6, T23B5.3, T23B7.2, T23D5.3, T23D8.3, T23E1.2, T23E1.3, T23F1.3, T23F11.4, T23F2.5, T23F4.1, T23F4.2, T23F6.3, T23G11.1, T23G11.11, T23G11.4, T23G11.7, T23G4.127, T23G5.2, T23G5.3, T23G7.2, T23G7.3, T23H2.3, T24A6.16,
T24A6.2, T24A6.20, T24A6.7, T24C12.3, T24C12.4, T24C4.3, T24D1.3, T24D5.1, T24D5.3, T24D5.4, T24D8.6, T24E12.10, T24E12.3, T24F1.4, T24G10.2, T24H7.2, T24H7.8, T25B2.3, T25B6.1, T25B6.3, T25B9.1, T25B9.11, T25B9.12, T25B9.4, T25B9.6,
T25B9.8, T25D1.1, T25D1.2, T25D1.3, T25D3.3, T25D3.4, T25E12.6, T25G12.6, T25G3.3, T26A5.2, T26A5.6, T26A8.3, T26C11.2, T26C11.3, T26C11.4, T26C11.8, T26C11.9, T26C12.2, T26C5.2, T26C5.3, T26E3.10, T26E3.6, T26E3.8, T26E4.10, T26E4.7,
T26E4.9, T26G10.4, T26G10.8, T26G10.9, T26H10.2, T26H5.10, T26H5.11, T26H5.4, T26H5.8, T26H8.4, T27A1.1, T27A1.2, T27A1.3, T27A10.5, T27A3.8, T27A8.2, T27A8.7, T27C5.10, T27C5.12, T27D12.6, T27E4.1, T27E4.5, T27E7.1, T27E7.3, T27E7.4,
T27E7.9, T27E9.2, T27F6.1, T27F6.7, T28A11.13, T28A11.16, T28A11.19, T28A11.20, T28A11.22, T28A11.3, T28A11.5, T28A8.2, T28A8.3, T28A8.4, T28A8.5, T28A8.6, T28A8.8, T28B4.2, T28B8.4, T28C12.2, T28C12.5, T28C6.10, T28C6.11, T28C6.5, T28D9.12,
T28D9.4, T28F2.1, T28F2.2, T28F3.5, T28F3.8, T28F3.9, T28F4.1, T28F4.3, T28F4.6, T28H10.2, T28H11.8, taap-1, tab-1, tac-1, taco-1, taf-1, taf-10, taf-11.1, taf-11.2, taf-11.3, taf-12, taf-13, taf-3, taf-4, taf-7.2,
taf-8, taf-9, tag-115, tag-123, tag-124, tag-131, tag-138, tag-151, tag-196, tag-229, tag-234, tag-243, tag-244, tag-266, tag-267, tag-272, tag-273, tag-275, tag-280, tag-281, tag-290, tag-294, tag-321, tag-322, tag-325,
tag-340, tag-342, tag-344, tag-353, tag-4, tag-68, tag-72, tag-89, tag-97, tald-1, talp-3, tam-1, tap-1, tars-1, tass-1, tat-1, tat-2, tatn-1, tax-2, tax-4, tax-6, tba-4, tba-6, tbb-2, tbc-1,
tbc-11, tbc-13, tbc-16, tbc-19, tbc-2, tbc-20, tbc-7, tbc-9, tbca-1, tbcb-1, tbcc-1, tbce-1, tbh-1, tbp-1, tbx-2, tbx-30, tbx-31, tbx-35, tbx-36, tbx-37, tbx-38, tbx-41, tbx-42, tcab-1, tcc-1,
tcer-1, tcl-2, tct-1, tctn-1, tdc-1, tdo-2, tebp-1, teg-1, tep-1, tes-1, tex-2, tfbm-1, tfg-1, tftc-1, tftc-5, tgs-1, tgt-1, tgt-2, thn-1, thn-2, thn-3, thn-4, thn-5, thoc-1, thoc-3,
thoc-5, thum-3, tiar-1, tiar-2, tif-1A, timm-17B.1, tin-13, tin-44, tipn-1, tir-1, tlf-1, tlk-1, tlp-1, tmc-1, tmc-2, tmed-3, tmem-120, tmem-131, tmem-132, tmem-135, tmem-145, tmem-17, tmem-184, tmem-189, tmem-208,
tmem-218, tmem-231, tmem-258, tmem-39, tmyb-1, tni-4, tns-1, tnsl-1, tnt-3, toc-1, toe-1, tol-1, tom-1, tomm-20, tomm-40, top-3A, top-3B, tos-1, tost-1, tpan-1, tpi-1, tpk-1, tpra-1, tps-1, tps-2,
tpst-1, tra-1, tra-2, trak-1, trap-1, trap-4, trcs-1, trcs-2, trd-1, tre-2, tre-4, trf-2, trhr-1, tric-1B.1, tric-1B.2, trm-1, trmt-10A, trmt-10C.1, trmt-10C.2, trp-1, trp-2, trpl-2, trpl-3, trpl-4, trpp-1,
trpp-11, trpp-12, trpp-3, trpp-4, trpp-5, trpp-6, trpp-9, trr-1, trul-1, trx-2, trxr-2, try-10, try-12, try-13, try-15, try-3, try-4, try-6, try-8, try-9, tsct-1, tsct-2, tsen-34, tsfm-1, tsn-1,
tsp-10, tsp-11, tsp-14, tsp-17, tsp-18, tsp-20, tsp-21, tsp-3, tsp-9, ttbk-2.1, ttbk-2.2, ttbk-3, ttbk-4, ttbk-8.2, ttc-17, ttc-36, ttc-37, ttc-4, ttc-7, ttll-11, ttll-15, ttll-4, ttll-5, ttll-9, ttn-1,
ttr-1, ttr-13, ttr-14, ttr-17, ttr-2, ttr-22, ttr-23, ttr-24, ttr-25, ttr-26, ttr-27, ttr-30, ttr-32, ttr-33, ttr-35, ttr-36, ttr-37, ttr-38, ttr-40, ttr-42, ttr-46, ttr-47, ttr-48, ttr-49, ttr-50,
ttr-52, ttr-53, ttr-54, ttr-56, ttr-57, ttr-58, ttr-59, ttr-9, ttx-1, ttx-3, ttx-7, ttyh-1, tufm-1, tufm-2, tut-1, tut-2, twk-1, twk-11, twk-12, twk-13, twk-17, twk-18, twk-2, twk-20, twk-22,
twk-26, twk-30, twk-33, twk-36, twk-39, twk-4, twk-42, twk-43, twk-45, twk-46, twk-47, twk-48, twk-49, twk-5, twk-7, txdc-12.1, txdc-12.2, txdc-9, txt-1, txt-11, txt-12, txt-17, txt-18, txt-19, txt-3,
txt-4, txt-5, txt-8, txt-9, tyms-1, tyr-1, tyr-2, tyr-3, tyr-6, tyra-2, tyra-3, uaf-1, uba-1, uba-5, ubc-12, ubc-14, ubc-16, ubc-17, ubc-19, ubc-21, ubc-22, ubc-23, ubc-6, ubc-7, ubh-1,
ubh-4, ubql-1, ubxn-1, ubxn-4, ubxn-5, ucp-4, ucr-11, ucr-2.1, ucr-2.2, uda-1, uev-3, ufbp-1, ufc-1, ufd-1, ufd-3, ufl-1, ufm-1, ugt-1, ugt-12, ugt-13, ugt-14, ugt-15, ugt-17, ugt-18, ugt-19,
ugt-2, ugt-21, ugt-22, ugt-24, ugt-26, ugt-27, ugt-3, ugt-30, ugt-32, ugt-33, ugt-38, ugt-41, ugt-43, ugt-45, ugt-49, ugt-50, ugt-51, ugt-52, ugt-53, ugt-54, ugt-55, ugt-58, ugt-59, ugt-6, ugt-60,
ugt-63, ugt-67, ugt-9, ugtp-1, ula-1, ule-4, ulp-1, ulp-2, ulp-3, ulp-5, unc-103, unc-104, unc-105, unc-115, unc-122, unc-13, unc-130, unc-132, unc-16, unc-18, unc-2, unc-29, unc-30, unc-31, unc-32,
unc-37, unc-43, unc-44, unc-45, unc-46, unc-47, unc-50, unc-51, unc-52, unc-53, unc-54, unc-55, unc-57, unc-58, unc-59, unc-61, unc-62, unc-68, unc-69, unc-70, unc-71, unc-73, unc-77, unc-78, unc-8,
unc-82, unc-83, unc-85, unc-86, unc-93, ung-1, unk-1, upp-1, uri-1, urm-1, uso-1, usp-3, usp-33, usp-39, usp-4, usp-48, usp-5, utp-11, utp-14, utx-1, uvs-1, vab-1, vab-10, vab-15, vab-19,
vab-2, vab-3, vab-8, vacl-14, valv-1, vang-1, vap-1, vap-2, vars-1, vav-1, VB0393L.2, VB0395L.1, VC27A7L.1, vep-2, ver-2, ver-3, vet-1, vet-6, VF13D12L.3, vglu-3, vha-1, vha-10, vha-11, vha-12, vha-14,
vha-15, vha-17, vha-19, vha-20, vha-3, vha-4, vha-6, vha-7, vha-8, vhl-1, vhp-1, vig-1, viln-1, vit-2, vit-5, vit-6, vms-1, vnut-1, vps-11, vps-13D, vps-15, vps-18, vps-2, vps-26, vps-33.2,
vps-34, vps-35, vps-39, vps-4, vps-52, vps-60, vps-72, vps-8, vrp-1, vwa-8, VY35H6BL.2, VZK822L.2, W01A8.2, W01A8.8, W01B11.1, W01B11.6, W01B6.3, W01B6.4, W01C8.5, W01C9.1, W01D2.6, W01G7.4, W01H2.2, W02B12.12, W02B12.13,
W02B12.16, W02B3.3, W02D3.4, W02D7.11, W02D7.12, W02D7.4, W02D7.5, W02D7.8, W02D7.9, W02F12.8, W02G9.10, W02H5.10, W02H5.11, W02H5.12, W02H5.2, W02H5.5, W02H5.8, W03A5.1, W03B1.1, W03B1.3, W03B1.5, W03C9.1, W03C9.2, W03C9.6, W03D2.11,
W03D2.6, W03D8.2, W03D8.3, W03D8.5, W03D8.7, W03D8.8, W03F11.5, W03F8.4, W03F8.6, W03F9.1, W03F9.11, W03G9.10, W03G9.5, W03G9.9, W04A4.2, W04A4.6, W04A8.2, W04A8.5, W04A8.6, W04B5.2, W04C9.2, W04C9.6, W04D12.1, W04D2.4, W04E12.4,
W04E12.5, W04E12.9, W04G3.13, W04G3.7, W04G5.10, W04G5.16, W04G5.4, W04G5.9, W04H10.1, W04H10.2, W04H10.5, W04H10.6, W05B10.3, W05B10.4, W05E10.2, W05E10.5, W05F2.4, W05H12.1, W05H5.2, W05H9.2, W05H9.3, W05H9.4, W06A11.4, W06A7.2, W06B4.1,
W06B4.2, W06D11.1, W06D11.3, W06D11.5, W06E11.1, W06F12.2, W06F12.3, W06G6.11, W06G6.12, W06G6.15, W06G6.17, W06G6.20, W06G6.21, W06G6.9, W07A12.4, W07A12.8, W07B8.3, W07B8.4, W07E11.1, W07E6.5, W07G4.1, W08A12.3, W08E12.2, W08E3.4, W08F4.1,
W08F4.11, W08F4.12, W08F4.13, W09B6.5, W09B7.3, W09C2.7, W09C3.2, W09C3.3, W09C3.4, W09C3.7, W09C5.1, W09C5.12, W09D10.4, W09D10.5, W09D6.1, W09D6.5, W09G12.7, W09G12.8, W09G3.1, W09G3.6, W09G3.8, W09H1.1, W09H1.3, W10C4.1, W10C8.3,
W10C8.4, W10C8.6, W10D9.1, W10D9.2, W10D9.3, W10G11.17, W10G11.2, W10G11.3, W10G11.4, W10G6.1, wac-1.2, wago-10, wago-4, wah-1, warf-1, wars-1, wbp-11, wbp-2, wbp-4, wdfy-2, wdfy-3, wdr-12, wdr-20, wdr-31, wdr-37,
wdr-4, wdr-46, wdr-60, wdr-62, wht-2, wht-3, wht-5, wht-6, wnk-1, wrb-1, wrk-1, wrm-1, wrn-1, wrt-2, wrt-6, wshc-2, wshc-5, wsp-1, wve-1, xbp-1, xbx-1, xbx-3, xdh-1, xnd-1, xol-1,
xpa-1, xpb-1, xpf-1, xpg-1, xpo-7, xtr-1, xtr-2, Y102A11A.2, Y102A11A.3, Y102A11A.9, Y102A5C.2, Y102A5C.27, Y102A5C.4, Y102A5C.40, Y102E9.3, Y102E9.6, Y104H12D.2, Y105C5A.10, Y105C5A.1273, Y105C5A.1285, Y105C5A.15, Y105C5A.26, Y105C5A.9, Y105C5B.11, Y105C5B.1413,
Y105C5B.15, Y105C5B.17, Y105C5B.18, Y105C5B.23, Y105C5B.3, Y105C5B.5, Y105C5B.9, Y105E8A.11, Y105E8A.13, Y105E8A.2, Y105E8A.20, Y105E8A.24, Y105E8A.27, Y105E8A.28, Y105E8A.29, Y105E8B.7, Y105E8B.9, Y106G6A.4, Y106G6D.1, Y106G6D.2, Y106G6D.3, Y106G6D.4, Y106G6D.6, Y106G6D.8, Y106G6E.1,
Y106G6E.4, Y106G6G.1, Y106G6G.4, Y106G6H.13, Y106G6H.14, Y106G6H.8, Y108F1.5, Y108G3AL.2, Y10G11A.1, Y110A2AL.1, Y110A2AL.2, Y110A2AL.3, Y110A2AL.4, Y110A2AL.5, Y110A2AL.7, Y110A2AL.9, Y110A2AR.1, Y110A7A.9, Y111B2A.9, Y113G7B.15, Y113G7C.1, Y116A8A.150, Y116A8A.2, Y116A8A.4, Y116A8A.6,
Y116A8A.7, Y116A8B.4, Y116A8C.23, Y116A8C.27, Y116A8C.3, Y116A8C.33, Y116A8C.37, Y116A8C.38, Y116A8C.44, Y116A8C.467, Y116A8C.49, Y116A8C.9, Y116F11A.1, Y116F11B.11, Y116F11B.13, Y116F11B.14, Y116F11B.8, Y119C1B.1, Y119C1B.12, Y119D3B.21, Y11D7A.3, Y12A6A.1, Y13C8A.1, Y14H12A.1, Y14H12A.2,
Y14H12B.1, Y14H12B.2, Y15E3A.4, Y15E3A.5, Y16B4A.2, Y17D7B.3, Y17D7B.4, Y17D7C.2, Y17G7B.12, Y17G7B.18, Y17G7B.19, Y17G7B.21, Y17G7B.22, Y17G7B.23, Y17G9A.2, Y17G9A.3, Y17G9B.11, Y17G9B.5, Y17G9B.8, Y18D10A.21, Y18D10A.22, Y18D10A.23, Y18D10A.3, Y18D10A.4, Y18H1A.4,
Y19D10A.1, Y19D10A.11, Y19D10A.16, Y19D10A.6, Y19D10B.1, Y19D10B.4, Y19D2B.1, Y19D2B.2, Y1A5A.1, Y20C6A.1, Y20C6A.4, Y20F4.4, Y20F4.8, Y22D7AL.11, Y22D7AL.12, Y22D7AL.13, Y22D7AL.6, Y22D7AR.12, Y22D7AR.2, Y22D7AR.3, Y22D7AR.7, Y22F5A.11, Y23B4A.1, Y23H5B.3, Y23H5B.7,
Y23H5B.8, Y24D9B.1, Y24F12A.1, Y25C1A.14, Y25C1A.8, Y26D4A.13, Y26D4A.21, Y26E6A.2, Y26E6A.3, Y26G10.4, Y26G10.6, Y27F2A.10, Y27F2A.11, Y27F2A.6, Y27F2A.8, Y27F2A.9, Y2H9A.4, Y32B12A.4, Y32B12B.1, Y32B12C.1, Y32F6A.4, Y32G9A.11, Y32G9A.12, Y32G9A.13, Y32G9A.2,
Y32G9A.5, Y32H12A.1, Y32H12A.6, Y34B4A.2, Y34B4A.4, Y34D9A.8, Y37A1A.2, Y37A1A.3, Y37A1A.4, Y37A1B.7, Y37D8A.2, Y37D8A.5, Y37D8A.8, Y37E11AL.1, Y37E11AL.12, Y37E11AL.3, Y37E11AL.4, Y37E11AL.5, Y37E11AM.3, Y37E11B.2, Y37E11B.5, Y37E11B.6, Y37E3.17, Y37E3.19, Y37F4.1,
Y37F4.5, Y37F4.8, Y37H2A.1, Y37H2A.11, Y37H2A.12, Y37H2A.13, Y37H2A.14, Y37H2C.1, Y37H2C.4, Y37H9A.2, Y38A10A.11, Y38A10A.2, Y38A10A.7, Y38C1AA.1, Y38C1AB.3, Y38C1AB.7, Y38C1BA.4, Y38C9B.3, Y38E10A.1, Y38E10A.14, Y38E10A.17, Y38E10A.2, Y38E10A.20, Y38E10A.22, Y38E10A.24,
Y38E10A.8, Y38E10A.9, Y38F1A.4, Y38F1A.7, Y38F1A.8, Y38F2AL.12, Y38F2AR.10, Y38F2AR.13, Y38F2AR.3, Y38F2AR.6, Y38H6A.3, Y38H6C.13, Y38H6C.15, Y38H6C.18, Y38H6C.21, Y38H6C.23, Y38H6C.24, Y38H6C.4, Y38H6C.9, Y38H8A.2, Y38H8A.7, Y39A1A.10, Y39A1A.16, Y39A1A.2, Y39A1A.20,
Y39A1A.21, Y39A1A.22, Y39A1A.27, Y39A3A.2, Y39A3B.7, Y39A3CL.3, Y39A3CL.4, Y39A3CR.5, Y39B6A.13, Y39B6A.18, Y39B6A.3, Y39B6A.69, Y39B6A.7, Y39B6A.9, Y39C12A.9, Y39E4A.1, Y39E4B.11, Y39E4B.13, Y39E4B.6, Y39F10A.2, Y39F10A.3, Y39F10C.2, Y39G10AL.1, Y39G10AR.15, Y39G10AR.32,
Y39G8B.10, Y39G8B.2, Y39G8B.5, Y39G8B.7, Y39H10B.3, Y40A1A.1, Y40A1A.2, Y40B10A.4, Y40B10A.5, Y40B1A.2, Y40C5A.4, Y40C7B.1, Y40C7B.3, Y40C7B.4, Y40C7B.5, Y40H7A.10, Y40H7A.11, Y40H7A.2, Y40H7A.3, Y40H7A.4, Y40H7A.9, Y41C4A.18, Y41C4A.21, Y41C4A.7, Y41C4A.8,
Y41D4A.7, Y41D4B.1, Y41D4B.15, Y41D4B.17, Y41D4B.4, Y41E3.18, Y41E3.22, Y41E3.461, Y41E3.8, Y41G9A.10, Y42A5A.1, Y42H9AR.1, Y42H9AR.2, Y42H9AR.5, Y42H9B.3, Y43C5A.2, Y43C5A.3, Y43C5A.4, Y43D4A.2, Y43D4A.3, Y43D4A.4, Y43D4A.5, Y43E12A.3, Y43F11A.1, Y43F11A.4,
Y43F8A.2, Y43F8B.10, Y43F8B.13, Y43F8B.14, Y43F8B.15, Y43F8B.17, Y43F8B.19, Y43F8B.22, Y43F8B.24, Y43F8B.25, Y43F8B.28, Y43F8B.3, Y43F8B.7, Y43F8C.16, Y43F8C.17, Y43F8C.18, Y43F8C.5, Y43F8C.7, Y43F8C.9, Y43H11AL.1, Y44A6B.3, Y44A6C.1, Y44A6D.3, Y44A6D.5, Y44A6D.7,
Y44E3A.1, Y45F10A.7, Y45F10B.13, Y45F10B.15, Y45F10B.3, Y45F10B.59, Y45F10C.1, Y45F10C.4, Y45F10C.6, Y45F10D.14, Y45F10D.15, Y45F10D.2, Y45F10D.6, Y45F3A.1, Y45G12C.1, Y45G12C.16, Y45G12C.3, Y45G12C.6, Y45G5AL.1, Y45G5AM.3, Y45G5AM.5, Y46C8AL.11, Y46D2A.1, Y46D2A.3, Y46E12A.3,
Y46G5A.22, Y46G5A.23, Y46G5A.34, Y46G5A.36, Y46G5A.38, Y46G5A.39, Y46H3A.4, Y46H3C.5, Y46H3C.6, Y46H3D.1, Y47D3A.1, Y47D3A.13, Y47D3A.14, Y47D3A.20, Y47D3B.3, Y47D7A.3, Y47D7A.6, Y47D7A.9, Y47G6A.14, Y47G6A.18, Y47G6A.21, Y47G6A.22, Y47G6A.25, Y47G6A.3, Y47G6A.31,
Y47G6A.9, Y47H10A.2, Y47H10A.3, Y47H9C.1, Y47H9C.15, Y47H9C.8, Y47H9C.9, Y48A5A.3, Y48A6B.8, Y48C3A.20, Y48D7A.1, Y48E1B.8, Y48E1C.1, Y48E1C.2, Y48E1C.4, Y48G10A.2, Y48G1BM.6, Y48G1C.11, Y48G1C.13, Y48G1C.6, Y48G1C.7, Y48G8AL.15, Y48G8AL.7, Y48G9A.11, Y49A3A.3,
Y49E10.16, Y49E10.18, Y49E10.21, Y49E10.25, Y49E10.27, Y49E10.4, Y49F6A.5, Y49F6B.13, Y49F6B.2, Y49F6C.8, Y4C6A.4, Y4C6B.1, Y4C6B.2, Y4C6B.3, Y4C6B.4, Y50C1A.2, Y50D4A.3, Y50D4A.4, Y50D4B.1, Y50D4B.2, Y50D4C.5, Y50D4C.6, Y50D7A.10, Y50D7A.11, Y50D7A.12,
Y50D7A.13, Y50E8A.1, Y50E8A.10, Y50E8A.2, Y50E8A.5, Y51A2A.16, Y51A2B.2, Y51A2B.6, Y51A2B.9, Y51A2D.1, Y51A2D.13, Y51A2D.18, Y51A2D.21, Y51A2D.8, Y51B9A.14, Y51B9A.5, Y51B9A.7, Y51F10.4, Y51H4A.1, Y51H4A.13, Y51H4A.16, Y51H4A.21, Y51H4A.22, Y51H4A.25, Y51H4A.5,
Y51H4A.8, Y51H4A.937, Y51H7BR.8, Y51H7C.1, Y51H7C.12, Y51H7C.13, Y51H7C.15, Y51H7C.3, Y51H7C.7, Y51H7C.8, Y52B11A.10, Y52B11A.20, Y52B11A.3, Y52B11A.8, Y52B11B.1, Y52E8A.2, Y52E8A.6, Y53C10A.10, Y53C10A.6, Y53C12A.10, Y53C12A.3, Y53C12A.6, Y53C12A.7, Y53C12A.8, Y53C12B.1,
Y53C12B.7, Y53F4A.2, Y53F4B.12, Y53F4B.16, Y53F4B.17, Y53F4B.18, Y53F4B.19, Y53F4B.24, Y53F4B.36, Y53F4B.39, Y53F4B.43, Y53F4B.5, Y53G8AL.4, Y53G8AM.6, Y53G8AR.1, Y53G8AR.6, Y53G8AR.8, Y53G8B.3, Y53H1A.7, Y53H1B.2, Y53H1B.4, Y54E10A.11, Y54E10A.13, Y54E10A.17, Y54E10A.6,
Y54E10BL.3, Y54E10BR.2, Y54E2A.10, Y54E2A.4, Y54E2A.7, Y54E2A.8, Y54E5A.2, Y54E5A.8, Y54E5B.2, Y54F10AR.2, Y54F10BM.12, Y54F10BM.3, Y54F10BM.6, Y54F10BM.9, Y54G11A.14, Y54G11A.17, Y54G11A.4, Y54G11A.7, Y54G11A.9, Y54G2A.12, Y54G2A.19, Y54G2A.26, Y54G2A.28, Y54G2A.32, Y54G2A.38,
Y54G2A.40, Y54G2A.41, Y54G2A.42, Y54G2A.44, Y54G2A.48, Y54G2A.49, Y54G2A.50, Y54G2A.52, Y54G2A.57, Y54G2A.73, Y54G9A.5, Y54G9A.7, Y54H5A.2, Y55B1AL.1, Y55B1AR.2, Y55B1AR.3, Y55B1BR.6, Y55D5A.2, Y55F3AM.11, Y55F3AM.13, Y55F3AM.21, Y55F3AM.5, Y55F3BL.4, Y55F3BR.1, Y55F3BR.11,
Y55F3BR.2, Y55F3C.13, Y55F3C.4, Y55F3C.9, Y56A3A.2, Y56A3A.22, Y56A3A.28, Y56A3A.33, Y57A10A.13, Y57A10A.14, Y57A10A.2, Y57A10A.29, Y57A10A.3, Y57A10A.31, Y57A10A.4, Y57A10A.5, Y57A10A.7, Y57A10B.6, Y57A10B.7, Y57A10C.1, Y57A10C.8, Y57A10C.9, Y57E12AL.1, Y57E12AL.6, Y57E12AR.1,
Y57E12B.1, Y57G11A.4, Y57G11A.5, Y57G11B.2, Y57G11B.3, Y57G11B.5, Y57G11C.1130, Y57G11C.1142, Y57G11C.1144, Y57G11C.14, Y57G11C.18, Y57G11C.23, Y57G11C.3, Y57G11C.31, Y57G11C.36, Y57G11C.38, Y57G11C.43, Y57G11C.46, Y57G11C.48, Y57G11C.499, Y57G11C.5, Y57G11C.51, Y57G11C.7, Y57G11C.8, Y57G7A.1,
Y57G7A.2, Y57G7A.5, Y57G7A.6, Y58A7A.1, Y58A7A.2, Y58A7A.5, Y59A8B.12, Y59A8B.19, Y59A8B.24, Y59A8B.26, Y59E9AR.1, Y59E9AR.10, Y59E9AR.2, Y59E9AR.8, Y59E9AR.9, Y59H11AM.1, Y59H11AM.4, Y59H11AR.3, Y59H11AR.4, Y5H2A.1, Y5H2B.3, Y60A3A.16, Y60A3A.21, Y60A3A.23, Y60A3A.24,
Y60A3A.25, Y60A9.1, Y60A9.3, Y60C6A.1, Y60C6A.2, Y61A9LA.1, Y61A9LA.10, Y61A9LA.3, Y61A9LA.4, Y62E10A.19, Y62E10A.20, Y62E10A.3, Y62E10A.6, Y62F5A.10, Y62F5A.12, Y62H9A.1, Y62H9A.10, Y62H9A.11, Y62H9A.13, Y62H9A.14, Y62H9A.2, Y62H9A.8, Y64G10A.1, Y64G10A.10, Y64G10A.7,
Y64H9A.2, Y65A5A.1, Y65A5A.24, Y65B4A.2, Y65B4A.4, Y65B4A.7, Y65B4A.9, Y65B4BL.1, Y66D12A.10, Y66D12A.13, Y66D12A.16, Y66D12A.19, Y66D12A.24, Y66D12A.7, Y66D12A.8, Y66H1A.5, Y67A10A.15, Y67A10A.2, Y67A6A.1, Y67D2.2, Y67D8B.2, Y67D8C.1, Y67D8C.4, Y67H2A.2, Y67H2A.7,
Y68A4A.10, Y68A4B.3, Y69A2AR.12, Y69A2AR.18, Y69A2AR.22, Y69A2AR.24, Y69E1A.4, Y69E1A.8, Y69F12A.1, Y69H2.1, Y69H2.7, Y6B3B.3, Y6B3B.7, Y6D1A.1, Y6D1A.2, Y6E2A.1, Y6E2A.10, Y6E2A.5, Y6E2A.7, Y6G8.15, Y6G8.2, Y6G8.6, Y70C5A.3, Y70C5A.4, Y70C5B.1,
Y70C5B.2, Y71A12B.11, Y71A12B.12, Y71A12B.2, Y71A12B.23, Y71A12B.24, Y71A12B.3, Y71A12C.2, Y71F9AL.1, Y71F9AL.10, Y71F9AL.2, Y71F9AL.7, Y71F9AL.8, Y71F9AM.8, Y71F9B.1, Y71F9B.13, Y71F9B.14, Y71F9B.2, Y71F9B.6, Y71F9B.9, Y71G12B.10, Y71G12B.17, Y71G12B.22, Y71G12B.27, Y71G12B.3,
Y71G12B.31, Y71G12B.32, Y71G12B.35, Y71H2AM.12, Y71H2AM.25, Y71H2AM.3, Y71H2AM.6, Y71H2AR.2, Y71H2B.2, Y71H2B.5, Y71H2B.8, Y72A10A.1, Y73B3A.16, Y73B3A.18, Y73B3A.4, Y73B3A.9, Y73B6A.2, Y73B6A.6, Y73B6BL.12, Y73B6BL.14, Y73B6BL.20, Y73B6BL.22, Y73B6BL.23, Y73B6BL.270, Y73B6BL.288,
Y73B6BL.29, Y73B6BL.31, Y73B6BL.37, Y73B6BL.45, Y73C8B.2, Y73C8B.5, Y73C8C.10, Y73C8C.12, Y73C8C.4, Y73C8C.8, Y73E7A.1, Y73E7A.5, Y73F8A.12, Y73F8A.13, Y73F8A.15, Y73F8A.20, Y73F8A.22, Y73F8A.26, Y73F8A.32, Y73F8A.33, Y73F8A.35, Y73F8A.36, Y75B12A.2, Y75B12B.11, Y75B12B.13,
Y75B7B.1, Y75B7B.2, Y75B8A.13, Y75B8A.18, Y75B8A.19, Y75B8A.23, Y75B8A.31, Y75B8A.34, Y75B8A.39, Y75D11A.2, Y75D11A.3, Y75D11A.6, Y76A2B.4, Y76B12C.4, Y76G2A.2, Y77E11A.16, Y77E11A.8, Y79H2A.12, Y7A5A.13, Y7A5A.2, Y7A5A.20, Y7A5A.3, Y7A5A.8, Y7A5A.9, Y7A9A.1,
Y80D3A.8, Y81B9A.2, Y81B9A.3, Y81B9A.4, Y81G3A.2, Y81G3A.6, Y82E9BL.1, Y82E9BL.12, Y82E9BL.18, Y82E9BL.3, Y82E9BL.5, Y82E9BR.1, Y82E9BR.10, Y82E9BR.2, Y82E9BR.3, Y82E9BR.5, Y82E9BR.7, Y82E9BR.8, Y87G2A.1, Y87G2A.18, Y87G2A.19, Y8A9A.2, Y92H12A.5, Y92H12BL.4, Y92H12BL.5,
Y92H12BR.2, Y92H12BR.4, Y94A7B.11, Y94H6A.2, Y94H6A.5, Y95B8A.4, Y95D11A.1, Y95D11A.3, Y97E10AL.1, Y97E10AR.1, Y97E10AR.2, Y97E10AR.4, Y97E10AR.8, Y9C12A.1, Y9C2UA.2, Y9C9A.13, Y9C9A.16, Y9C9A.17, Y9C9A.5, yif-1, yju-2, ymel-1, zak-1, ZC101.1, ZC116.1,
ZC123.1, ZC13.10, ZC13.2, ZC132.3, ZC132.8, ZC15.3, ZC15.5, ZC155.2, ZC155.4, ZC168.2, ZC178.2, ZC190.10, ZC190.2, ZC190.7, ZC196.2, ZC196.3, ZC196.4, ZC196.8, ZC196.9, ZC204.12, ZC204.13, ZC204.14, ZC204.6, ZC21.10, ZC21.8,
ZC239.13, ZC239.14, ZC239.15, ZC239.16, ZC239.20, ZC239.21, ZC239.3, ZC239.4, ZC239.6, ZC250.2, ZC250.5, ZC262.1, ZC262.2, ZC262.5, ZC266.1, ZC308.4, ZC317.1, ZC317.2, ZC317.6, ZC317.7, ZC328.5, ZC334.7, ZC373.2, ZC376.8, ZC395.5,
ZC404.2, ZC412.10, ZC412.9, ZC434.10, ZC434.3, ZC434.4, ZC434.8, ZC434.9, ZC443.1, ZC443.2, ZC443.7, ZC449.1, ZC449.2, ZC449.5, ZC449.8, ZC455.1, ZC477.10, ZC477.4, ZC477.7, ZC487.1, ZC487.2, ZC487.3, ZC504.1, ZC506.1, ZC513.1,
ZC513.14, ZC513.2, ZC53.2, ZC53.4, ZC581.2, ZC581.3, ZC581.7, ZC84.7, zeel-1, zen-4, zer-1, zfh-2, zfp-1, zfp-3, zfr-1, zfyv-19, zgpa-1, zhit-1, zhit-2, zhp-2, zhp-3, zig-1, zig-10, zig-11, zig-5,
zig-6, zig-8, zig-9, zim-2, zim-3, zip-1, zip-4, zip-5, zip-6, zip-7, zipt-1, zipt-11, zipt-13, zipt-15, zipt-16, zipt-2.1, zipt-2.2, zipt-2.3, zipt-2.4, zipt-3, zipt-7.2, ZK1010.10, ZK1010.8, ZK1037.6, ZK105.1,
ZK105.11, ZK105.3, ZK105.5, ZK105.6, ZK105.8, ZK1053.1, ZK1053.2, ZK1053.4, ZK1053.6, ZK1055.2, ZK1055.3, ZK1055.5, ZK1055.6, ZK1058.3, ZK1067.3, ZK1086.2, ZK1086.3, ZK1098.11, ZK112.3, ZK112.4, ZK112.5, ZK1127.12, ZK1127.13, ZK1127.5, ZK1127.6,
ZK1128.3, ZK1128.7, ZK1193.3, ZK1193.4, ZK121.2, ZK1225.1, ZK1225.2, ZK1236.1, ZK1236.5, ZK1240.11, ZK1240.5, ZK1240.9, ZK1248.17, ZK1248.19, ZK1248.20, ZK1248.5, ZK1290.1, ZK1290.11, ZK1290.14, ZK1290.5, ZK1307.1, ZK1307.3, ZK1307.4, ZK1307.7, ZK1307.9,
ZK1320.13, ZK1320.2, ZK1320.5, ZK1320.7, ZK1321.4, ZK154.1, ZK154.5, ZK154.6, ZK177.1, ZK177.11, ZK180.6, ZK180.8, ZK185.1, ZK185.2, ZK185.4, ZK185.5, ZK218.1, ZK218.11, ZK218.5, ZK218.8, ZK228.10, ZK228.3, ZK262.20, ZK262.4, ZK265.7,
ZK285.2, ZK353.10, ZK353.2, ZK353.3, ZK353.4, ZK353.5, ZK353.9, ZK354.7, ZK354.8, ZK355.3, ZK380.2, ZK39.10, ZK418.10, ZK418.11, ZK418.13, ZK418.6, ZK418.7, ZK430.5, ZK470.14, ZK470.4, ZK470.6, ZK507.1, ZK512.10, ZK512.2, ZK512.4,
ZK512.8, ZK54.3, ZK546.3, ZK546.7, ZK563.2, ZK563.7, ZK6.6, ZK616.1, ZK616.2, ZK616.3, ZK616.5, ZK616.61, ZK616.8, ZK622.1, ZK622.5, ZK632.10, ZK632.11, ZK632.12, ZK637.14, ZK637.15, ZK637.4, ZK652.8, ZK662.2, ZK662.5, ZK666.1,
ZK666.11, ZK666.12, ZK666.14, ZK666.2, ZK666.4, ZK666.8, ZK669.3, ZK673.2, ZK673.4, ZK675.4, ZK682.7, ZK686.1, ZK686.3, ZK686.6, ZK688.1, ZK688.10, ZK688.11, ZK688.4, ZK688.9, ZK697.1, ZK697.3, ZK697.8, ZK721.4, ZK742.4, ZK742.6,
ZK757.10, ZK757.2, ZK783.3, ZK783.6, ZK783.7, ZK792.4, ZK795.2, ZK795.3, ZK809.5, ZK809.8, ZK809.9, ZK813.1, ZK813.2, ZK813.3, ZK813.4, ZK813.5, ZK813.6, ZK813.7, ZK816.1, ZK822.1, ZK829.1, ZK84.2, ZK84.4, ZK84.5, ZK856.16,
ZK856.18, ZK856.4, ZK858.2, ZK858.5, ZK858.8, ZK892.4, ZK896.4, ZK897.10, ZK899.1, ZK899.3, ZK899.5, ZK899.6, ZK899.7, ZK909.3, ZK909.6, ZK909.7, ZK930.2, ZK930.4, ZK930.5, ZK930.7, ZK938.1, ZK945.4, ZK970.8, ZK973.1, ZK973.4,
ZK993.2, zmp-1, zmp-3, zmp-6, znf-207, znf-236, znf-474, znf-598, znf-622, ztf-1, ztf-11, ztf-14, ztf-15, ztf-17, ztf-18, ztf-2, ztf-22, ztf-23, ztf-25, ztf-26, ztf-27, ztf-28, ztf-29, ztf-7, zyg-1,
zyg-11, zyg-9
